# Escitalopram

Organism: Homo sapiens
Source: Enrichr library MAGMA Drugs and Diseases
Set type: genes mapped to variants associated with a trait
Resource: https://github.com/nybell/drugsets/tree/main/DATA/GENESETS

Genes (18):
- BDNF (brain derived neurotrophic factor)
- BMP5 (bone morphogenetic protein 5)
- CYP1A2 (cytochrome P450 family 1 subfamily A member 2)
- CYP2C19 (cytochrome P450 family 2 subfamily C member 19)
- CYP2C9 (cytochrome P450 family 2 subfamily C member 9)
- CYP2D6 (cytochrome P450 family 2 subfamily D member 6 (gene/pseudogene))
- ERICH3 (glutamate rich 3)
- FKBP5 (FKBP prolyl isomerase 5)
- GLDC (glycine decarboxylase)
- GRK5 (G protein-coupled receptor kinase 5)
- HTR1B (5-hydroxytryptamine receptor 1B)
- HTR2A (5-hydroxytryptamine receptor 2A)
- HTR2C (5-hydroxytryptamine receptor 2C)
- IL11 (interleukin 11)
- RFK (riboflavin kinase)
- SLC6A4 (solute carrier family 6 member 4)
- TPH1 (tryptophan hydroxylase 1)
- TSPAN5 (tetraspanin 5)
